Organism: Homo sapiens
Source: DisGeNET, all sources
Class: Disease or Syndrome

Score 0.3 or more (2):
- NGF (nerve growth factor)
- SERPINF1 (serpin family F member 1)

Score 0.1 to 0.3 (9):
GSN, FOXC2, GJB2, NTRK1, ELP1, TP63, KIFBP, NGLY1, PRDM12

Score below 0.1, mostly text-mined (22):
IL6, AMT, BSG, DEFB1, IFNG, IL1A, IL1B, IL4, IL10, LGALS3, MMP2, MMP9, MT-CO2, MUC5AC, PTGS2, S100A9, CCL11, SFTPD, TNF, SFTPA1, SFTPA2, MTCO2P12

Disease: Corneal Ulcer
UMLS: C0010043
